GO term: positive regulation of odontogenesis
Species: Bos taurus
Database: Gene Ontology annotations
Description: Any process that activates or increases the frequency, rate or extent of the formation and development of a tooth or teeth.
Identifier: GO:0042482
Synonyms: positive regulation of tooth development; up regulation of odontogenesis; up-regulation of odontogenesis; upregulation of odontogenesis
Parent terms: is a regulation of odontogenesis; is a positive regulation of animal organ morphogenesis
Regulates: positively regulates odontogenesis
Aspect: biological process
Evidence codes: IEA electronic annotation; ISS sequence or structural similarity

Genes annotated directly (2):
- CD34 (CD34 molecule): involved in, IEA
- MSX1 (msh homeobox 1): involved in, ISS
